# pharyngeal muscle development (GO:0043282)

Organism: Caenorhabditis elegans
Source: WormEnrichr library Coexpression Predicted GO Biological Process 2018
Set type: genes predicted for the term from their co-expression with genes already linked to it

Genes (105):
alg-2 arl-3 ast-1 B0205.4 bbs-1 bbs-2 bro-1 bus-17 bus-18 C56E6.2 C56G2.4 cam-1 cdh-3 ceh-27 ceh-31 ceh-34 ceh-36 ceh-38 ceh-6 ces-1 cfz-2 che-13 che-2 cks-1 cnd-1
col-121 daf-19 dma-1 dpff-1 dyf-1 dyf-18 ebax-1 egl-18 egl-26 egl-38 egl-46 ehn-3 ergi-1 exc-4 eya-1 F14B4.1 F47G4.4 F48F7.3 fax-1 flh-2 fox-1 goa-1 hch-1 hel-1 hlh-13
hlh-6 hmg-1.2 hst-6 ift-20 ifta-2 jbts-14 K07C11.10 let-19 let-418 let-607 lgc-20 lgc-27 lgl-1 lim-7 lin-66 lpr-1 lpr-6 mab-20 mbk-2 mec-8 mel-11 mks-3 mksr-1 mksr-2 mps-2
mrg-1 nab-1 nhr-23 nphp-1 osm-12 pbrm-1 pha-4 rabr-1 rhgf-2 sdn-1 sek-3 sex-1 sfrp-1 sgn-1 sorf-1 srh-219 T06C12.12 T09F5.1 T23G11.7 tmem-231 top-1 twf-2 unc-3 unc-42 unc-61
vab-3 vps-25 W03F9.4 Y71F9AR.2 ZK792.7
